GO term: regulation of extracellular matrix organization
Species: Gallus gallus
Database: Gene Ontology annotations
Description: Any process that modulates the frequency, rate or extent of extracellular matrix organization.
Identifier: GO:1903053
Synonyms: regulation of extracellular matrix organisation
Parent terms: is a regulation of cellular component organization
Regulates: regulates extracellular matrix organization
Child terms with annotated genes: regulation of extracellular matrix constituent secretion (3); regulation of extracellular matrix disassembly (9); regulation of extracellular matrix assembly (4); negative regulation of extracellular matrix organization (8); positive regulation of extracellular matrix organization (9); regulation of collagen fibril organization (7)
Aspect: biological process
Evidence codes: IBA biological aspect of ancestor; IEA electronic annotation

Genes annotated directly (3):
- ANGPTL7 (angiopoietin like 7): involved in, IBA; IEA
- PRDM5 (PR/SET domain 5): involved in, IEA
- RECK (reversion inducing cysteine rich protein with kazal motifs): involved in, IEA

Further genes annotated to more specific terms (22):
AEBP1, AGT, BMP2, BVES, CHADL, COLGALT1, CRTAP, DDR2, DDR2L, FAP, FGFR4, GDPD2, MELTF, NOTCH1, P3H1, PPIB, RB1, RGCC, RIC1, RLTPR, TGFB2, TIMP3
